Gene set: tk1
Organism: Homo sapiens
Source: Harmonizome dataset GeneRIF Biological Term Annotations
Set type: biological term
Association: gene-biological term associations from literature-supported statements describing functions of genes
Measurement: association by literature curation
thymidine kinase 1, soluble.  (NCBI Entrez Gene Database, 7083)

Genes (9):
FLT3 TYMP DPYD TK1 ERBB2 MKI67 TYMS DCK TK2
